GeneRIF Biological Term Annotations
Organism: Homo sapiens
Source: Harmonizome
Statements describing functions of genes distilled from biomedical publications

CDC37, ERN1, HSP90AA1 (cdc37mediated)
CDK2, NPM1, TICRR (cdk2mediated)
SLC27A2, SLC27A4 (fatp2)
GAP43, HRAS, LYPLA1, LYPLA2 (acylprotein)
CDH1, WWOX, WWTR1 (hipporelated)
GALNT1, MIR129-1, MIR129-2, SOX4 (mir129)
ADIPOQ, ADIPOR1, ADIPOR2 (adipor2play)
KDR, VEGFA (b1647)
AKT1, MAPK14, SRC (csrcrac1p38)
CD47, THBS1 (cd1adendritic)
GSTM1, IGF1, MIR181A1, NOS1, NOS2, NOS3 (cordblood)
ADAM17, STAB2 (egfrp)
MIR1207, MIR1266, PVT1, TERT, TGFB1 (mir12075p)
HLA-A, HYAL2, MSMB, NDC80, NUF2 (cdca1)
CCNC, CDK8 (cdk8cyclin)
HLA-A, SPEN (grouping)
ANPEP, L1CAM, MTDH (transitionassociated)
MT-CO1, NR4A2 (inducedhearing)
MIR128-2, MIR221 (mir128b)
MAPT, PPP2CA (leveland)
HTR1A, HTR2A, HTR6, TPH1, TPH2 (transductionlinked)
CDX2, CLDN2 (cdx2dependent)
CAND1, CUL1, UBE3A (tip120a)
FGFR2, MUC16, NANOG, POU5F1 (sacrococcygeal)
CCDC62, HIP1R, STK39 (ccdc62hip1r)
APCS, ITGAX (c4binding)
IL6, TGFB1 (schistosomiasisassociated)
CD209, CLEC4A, MGLL (cdhc)
COL4A3, COL4A4 (membranegbm)
CDC7, DBF4, PSIP1 (cdc7ask)
